Organism: Mus musculus
Source: miEAA, miRTarBase mature

microRNAs (2):
- mmu-miR-208a-5p
- mmu-miR-693-3p

microRNA set: Trim8
